Organism: Homo sapiens
Source: ChEA3, GTEx co-expression library
Content: the 300 genes whose expression follows the factor's most closely across GTEx samples

Co-expressed genes (300):
KLHL41, STAC3, RYR1, CHRNB1, BEST3, LBX1, SIX4, UCP3, FHL3, RAD23A, USP13, POPDC3, RAPSN, JSRP1, EGLN1, ASB8, MYBPC1, OPTN, HJV, MYOZ1, RPUSD4, TRDN, SMTNL2, CACNG6, CLTCL1,
IP6K3, NEB, PRECSIT, P2RX6, MYF5, UTP11, TNNC2, TTN, ANKRD23, LRRC30, MAPK12, TMOD4, RAB12, KCNJ11, CAND2, LINC01372, YBX3, LINGO4, DUSP13B, LINC01563, TRIM54, ASB16, PGPEP1L, TRIM63, ECPAS,
TRIM72, LMOD3, PYGM, DCAF6, KLHL30, MRLN, OBSCN, PVRIG, PPDPFL, MYPN, SPTB, TNNI2, PFKM, MYOG, SCHIP1, BIN1, ADSL, KPNA1, UBAC1, PGM1, PPP1R27, CKM, CACNG1, PYGO1, KEAP1,
MYO18B, SLN, TXLNB, TAF12-DT, UBE2G1, TNNT3, SIX1, KLHL40, EYA4, CAP2, CMYA5, USO1, ART1, PDLIM3, ENO3, RETREG1, RNF123, CHRND, KPNA3, JPH1, CYB5R1, ABLIM2, LRRC2, PROB1, ITIH6,
ANKRD39, MNAT1, PHKA1, UBR3, AMPD1, BTBD1, CHRNA10, KLHL38, ACVR2B-AS1, PCNT, TMEM233, CFAP61, TMEM38A, FXR1, COQ8A, CHRNA1, MYBPC2, ASB5, OSBPL6, NFE2L1, POPDC1-AS1, NRAP, PHTF2, TNNT1, TEAD4,
SH3BGR, DNASE1L1, MYL11, FEM1A, HEXIM2, CACNB1, RAI1-AS1, ASB2, CACNA1S, PRKCQ, MYL1, PRRT3-AS1, CUL4A, LGR5, PSMC1, MAFA, CAVIN4, MYO18A, IDI2, DUSP29, LRRC47, AIMP2, MACROD1, STK25, USP38,
SCN4A, KCNA7, PSMD3, XIRP2, KPNA4, RTN2, LINC01996, CLIP1, AMPD3, SMTNL1, CUTC, BCL2L13, YIPF7, C19orf47, CAPN3, PLAA, CASQ1, CCDC43, CHMP1B, ZYG11B, SLC36A2, CUL5, C22orf39, GNPAT, PHKG1,
RASA4B, PDCD2L, CDNF, ADRM1, NEU3, SLC8A3, DEPTOR, PDE4DIP, BRF2, ART3, SNORA31B, STRN3, FBXO10, PSMD7, SLC29A2, ASB12, PRKAR2A, RBM24, TRIM52-AS1, DHRS7, PACSIN3, SYPL2, UBE3A, C10orf71, PSMD11,
MRPL14, CHRNG, E2F6, CNBP, NAA30, NT5C1A, HIF1AN, CAV3, ALPK3, UBE2D4, PITX2, RPP25L, KLHL34, SLC16A10, DUSP26, POLR3E, PTGES3L, ILRUN, TMEM11, TPM3, UNC45B, KCMF1, NAF1, NAA50, SGCA,
RASA4, EMC6, ATP2A1, RPL3L, PLCD4, TNNI1, RGS9BP, KANSL2, RWDD2B, UBFD1, SMIM2-IT1, PSMA7, NPLOC4, TMEM38B, PAX7, COPS3, DDIT4L, FLII, HECTD1, TBX1, GMPR, PRKAG3, GCFC2, EIF2B3, SESN1,
PCBD2, TACC2, HOXC10, MYOT, FTCDNL1, UBE2D1, HYAL4, SAMM50, CORO6, VPS4A, ASB10, TRPT1, PREP, EPM2A, PRKAA2, SRPK3, NEDD4, PSME4, LRRC66, TADA2B, STYXL2, PSMC2, CNOT4, GYG1, ADSS1,
VGLL2, MEMO1, PPP6C, METTL22, USF3, PRKAB2, COPS5, PSMB5, PSMD1, ZBTB43, SAR1B, MTLN, MIOS, GLRX, PPP3CC, HSF2, EIF3J, FZD9, ENDOG, EIF4E2, APOBEC2, POLR3GL, CDC37L1, PSMD4, ZC3HC1

Transcription factor: MYF6 (myogenic factor 6)
